# ergosterol biosynthetic process

Organism: Candida parapsilosis CDC317
Source: Gene Ontology annotations
Aspect: biological process
Evidence codes: IEA electronic annotation; IMP mutant phenotype

The chemical reactions and pathways resulting in the formation of ergosterol, (22E)-ergosta-5,7,22-trien-3-beta-ol, a sterol found in ergot, yeast and moulds.

Genes annotated directly (3):
- DAP1 (Dap1p): acts upstream of or within, IEA
- ERG3 (C-5 sterol desaturase): acts upstream of or within, IMP PMID:28630186
- UPC2 (Upc2p): acts upstream of or within, IMP PMID:22192698

Identifier: GO:0006696
Synonyms: ergosterol anabolism; ergosterol biosynthesis; ergosterol formation; ergosterol synthesis
Parent terms: is a ergosterol metabolic process; is a sterol biosynthetic process; is a phytosteroid biosynthetic process; is a secondary alcohol biosynthetic process
